# spectrin-associated cytoskeleton

Organism: Drosophila melanogaster
Source: FlyBase phenotype annotations (phenotypic class, or the anatomical structure affected)

Genes whose perturbation gives this phenotype (2):
- Act57B (Actin 57B): Act57B<E84K> (third instar larval stage) PMID:25066865
- alpha-Cat (alpha Catenin): α-Cat<1> (adult stage, somatic clone) PMID:25653389
